PMC2785619__F2
Homo sapiens, Harmonizome dataset PFOCR Pathway Figure Associations 2024

Up-regulation of TGFB signaling in Timp3-/--AB hearts (Pathway Figure Optical Character Recognition, )

Study: PMC2785619
Link: https://pfocr.wikipathways.org/figures/PMC2785619__F2.html
Set type: pathway
Association: protein-pathway associations extracted from figures in published literature
Measurement: association by literature curation

Genes (23):
SMAD3, RUNX2, TGFBR2, FST, NOG, SMAD1, BMP4, RUNX3, FKBP1A, MAPK3, SMAD2, LIF, JUN, ENG, BAMBI, SKIL, SERPINE1, INHBA, SPP1, SKI, IFNG, CREBBP, FOS
